Organism: Homo sapiens
Source: GTRD 20.06 (part 4 of 9)
Method: at least one ChIP-seq meta-cluster of the factor in the promoter, -1000 to +100 bp from the transcription start site

Bound genes, continued:
ENSG00000237580, ENSG00000237590, ENSG00000237601, ENSG00000237612, ENSG00000237637, ENSG00000237642, ENSG00000237646, ENSG00000237653, ENSG00000237655, ENSG00000237661, ENSG00000237701, ENSG00000237716, ENSG00000237753, ENSG00000237782, ENSG00000237797, ENSG00000237810, ENSG00000237831, ENSG00000237854, ENSG00000237861, ENSG00000237863, ENSG00000237864, ENSG00000237874, ENSG00000237879, ENSG00000237888, ENSG00000237892,
ENSG00000237920, ENSG00000237938, ENSG00000237939, ENSG00000237945, ENSG00000237953, ENSG00000237978, ENSG00000237980, ENSG00000237982, ENSG00000237987, ENSG00000238018, ENSG00000238045, ENSG00000238085, ENSG00000238094, ENSG00000238123, ENSG00000238132, ENSG00000238138, ENSG00000238150, ENSG00000238164, ENSG00000238165, ENSG00000238166, ENSG00000238173, ENSG00000238188, ENSG00000238221, ENSG00000238225, ENSG00000238249,
ENSG00000238266, ENSG00000238275, ENSG00000238279, ENSG00000238286, ENSG00000238287, ENSG00000238290, ENSG00000238344, ENSG00000239332, ENSG00000239408, ENSG00000239432, ENSG00000239435, ENSG00000239443, ENSG00000239445, ENSG00000239455, ENSG00000239523, ENSG00000239641, ENSG00000239809, ENSG00000239828, ENSG00000239831, ENSG00000239881, ENSG00000239899, ENSG00000239911, ENSG00000239944, ENSG00000239969, ENSG00000239985,
ENSG00000240002, ENSG00000240006, ENSG00000240050, ENSG00000240063, ENSG00000240180, ENSG00000240338, ENSG00000240350, ENSG00000240359, ENSG00000240429, ENSG00000240459, ENSG00000240524, ENSG00000240535, ENSG00000240562, ENSG00000240652, ENSG00000240708, ENSG00000240761, ENSG00000240777, ENSG00000240790, ENSG00000240875, ENSG00000240935, ENSG00000240992, ENSG00000241022, ENSG00000241095, ENSG00000241146, ENSG00000241295,
ENSG00000241318, ENSG00000241353, ENSG00000241411, ENSG00000241456, ENSG00000241478, ENSG00000241661, ENSG00000241690, ENSG00000241721, ENSG00000241754, ENSG00000241859, ENSG00000241889, ENSG00000241907, ENSG00000241946, ENSG00000241990, ENSG00000242001, ENSG00000242062, ENSG00000242073, ENSG00000242136, ENSG00000242147, ENSG00000242154, ENSG00000242242, ENSG00000242244, ENSG00000242262, ENSG00000242337, ENSG00000242411,
ENSG00000242440, ENSG00000242444, ENSG00000242507, ENSG00000242686, ENSG00000242759, ENSG00000242797, ENSG00000242849, ENSG00000242908, ENSG00000242953, ENSG00000242992, ENSG00000243024, ENSG00000243038, ENSG00000243193, ENSG00000243225, ENSG00000243243, ENSG00000243300, ENSG00000243304, ENSG00000243347, ENSG00000243479, ENSG00000243491, ENSG00000243501, ENSG00000243531, ENSG00000243583, ENSG00000243620, ENSG00000243686,
ENSG00000243694, ENSG00000243705, ENSG00000243766, ENSG00000243802, ENSG00000243810, ENSG00000243915, ENSG00000243974, ENSG00000243981, ENSG00000244036, ENSG00000244153, ENSG00000244167, ENSG00000244239, ENSG00000244255, ENSG00000244301, ENSG00000244361, ENSG00000244490, ENSG00000244513, ENSG00000244541, ENSG00000244560, ENSG00000244573, ENSG00000244619, ENSG00000244627, ENSG00000244649, ENSG00000244668, ENSG00000244879,
ENSG00000245059, ENSG00000245112, ENSG00000245281, ENSG00000245322, ENSG00000245330, ENSG00000245468, ENSG00000245526, ENSG00000245552, ENSG00000245694, ENSG00000245750, ENSG00000245768, ENSG00000245904, ENSG00000245910, ENSG00000245958, ENSG00000246095, ENSG00000246100, ENSG00000246250, ENSG00000246263, ENSG00000246323, ENSG00000246334, ENSG00000246448, ENSG00000246560, ENSG00000246627, ENSG00000246877, ENSG00000246889,
ENSG00000246898, ENSG00000247199, ENSG00000247311, ENSG00000247317, ENSG00000247324, ENSG00000247381, ENSG00000247570, ENSG00000247699, ENSG00000247735, ENSG00000248015, ENSG00000248019, ENSG00000248050, ENSG00000248092, ENSG00000248101, ENSG00000248114, ENSG00000248118, ENSG00000248121, ENSG00000248161, ENSG00000248173, ENSG00000248222, ENSG00000248227, ENSG00000248235, ENSG00000248275, ENSG00000248288, ENSG00000248334,
ENSG00000248336, ENSG00000248337, ENSG00000248394, ENSG00000248452, ENSG00000248461, ENSG00000248491, ENSG00000248493, ENSG00000248503, ENSG00000248517, ENSG00000248521, ENSG00000248537, ENSG00000248546, ENSG00000248587, ENSG00000248626, ENSG00000248645, ENSG00000248668, ENSG00000248682, ENSG00000248705, ENSG00000248725, ENSG00000248727, ENSG00000248740, ENSG00000248780, ENSG00000248795, ENSG00000248817, ENSG00000248821,
ENSG00000248853, ENSG00000248884, ENSG00000248916, ENSG00000248925, ENSG00000248949, ENSG00000248986, ENSG00000248993, ENSG00000248996, ENSG00000248999, ENSG00000249006, ENSG00000249013, ENSG00000249014, ENSG00000249065, ENSG00000249069, ENSG00000249096, ENSG00000249141, ENSG00000249149, ENSG00000249189, ENSG00000249216, ENSG00000249240, ENSG00000249249, ENSG00000249257, ENSG00000249266, ENSG00000249312, ENSG00000249319,
ENSG00000249334, ENSG00000249338, ENSG00000249345, ENSG00000249360, ENSG00000249372, ENSG00000249410, ENSG00000249412, ENSG00000249460, ENSG00000249485, ENSG00000249494, ENSG00000249540, ENSG00000249565, ENSG00000249572, ENSG00000249599, ENSG00000249649, ENSG00000249650, ENSG00000249661, ENSG00000249669, ENSG00000249673, ENSG00000249679, ENSG00000249689, ENSG00000249738, ENSG00000249740, ENSG00000249743, ENSG00000249746,
ENSG00000249786, ENSG00000249790, ENSG00000249798, ENSG00000249808, ENSG00000249819, ENSG00000249830, ENSG00000249881, ENSG00000249898, ENSG00000249965, ENSG00000249967, ENSG00000249996, ENSG00000250031, ENSG00000250039, ENSG00000250061, ENSG00000250129, ENSG00000250147, ENSG00000250159, ENSG00000250194, ENSG00000250202, ENSG00000250222, ENSG00000250243, ENSG00000250244, ENSG00000250247, ENSG00000250264, ENSG00000250282,
ENSG00000250299, ENSG00000250316, ENSG00000250325, ENSG00000250329, ENSG00000250343, ENSG00000250347, ENSG00000250357, ENSG00000250362, ENSG00000250385, ENSG00000250400, ENSG00000250417, ENSG00000250432, ENSG00000250508, ENSG00000250517, ENSG00000250536, ENSG00000250538, ENSG00000250600, ENSG00000250622, ENSG00000250634, ENSG00000250644, ENSG00000250654, ENSG00000250666, ENSG00000250678, ENSG00000250692, ENSG00000250705,
ENSG00000250711, ENSG00000250715, ENSG00000250727, ENSG00000250740, ENSG00000250762, ENSG00000250815, ENSG00000250825, ENSG00000250850, ENSG00000250853, ENSG00000250900, ENSG00000250906, ENSG00000250910, ENSG00000250914, ENSG00000250923, ENSG00000250938, ENSG00000250962, ENSG00000250966, ENSG00000250986, ENSG00000251003, ENSG00000251011, ENSG00000251015, ENSG00000251038, ENSG00000251066, ENSG00000251079, ENSG00000251107,
ENSG00000251108, ENSG00000251112, ENSG00000251118, ENSG00000251131, ENSG00000251151, ENSG00000251161, ENSG00000251164, ENSG00000251184, ENSG00000251188, ENSG00000251204, ENSG00000251209, ENSG00000251249, ENSG00000251273, ENSG00000251279, ENSG00000251298, ENSG00000251301, ENSG00000251304, ENSG00000251317, ENSG00000251333, ENSG00000251357, ENSG00000251396, ENSG00000251405, ENSG00000251431, ENSG00000251435, ENSG00000251445,
ENSG00000251450, ENSG00000251461, ENSG00000251467, ENSG00000251483, ENSG00000251484, ENSG00000251485, ENSG00000251495, ENSG00000251508, ENSG00000251516, ENSG00000251521, ENSG00000251526, ENSG00000251535, ENSG00000251537, ENSG00000251569, ENSG00000251593, ENSG00000251604, ENSG00000251624, ENSG00000251635, ENSG00000251644, ENSG00000251670, ENSG00000251675, ENSG00000251680, ENSG00000251682, ENSG00000251685, ENSG00000252011,
ENSG00000252139, ENSG00000252192, ENSG00000252200, ENSG00000252211, ENSG00000252284, ENSG00000252352, ENSG00000252409, ENSG00000252410, ENSG00000252719, ENSG00000252787, ENSG00000252850, ENSG00000253047, ENSG00000253072, ENSG00000253079, ENSG00000253086, ENSG00000253100, ENSG00000253111, ENSG00000253125, ENSG00000253133, ENSG00000253172, ENSG00000253186, ENSG00000253196, ENSG00000253213, ENSG00000253242, ENSG00000253257,
ENSG00000253258, ENSG00000253320, ENSG00000253329, ENSG00000253330, ENSG00000253348, ENSG00000253364, ENSG00000253379, ENSG00000253390, ENSG00000253395, ENSG00000253410, ENSG00000253428, ENSG00000253445, ENSG00000253477, ENSG00000253483, ENSG00000253525, ENSG00000253535, ENSG00000253541, ENSG00000253549, ENSG00000253552, ENSG00000253563, ENSG00000253582, ENSG00000253603, ENSG00000253606, ENSG00000253615, ENSG00000253618,
ENSG00000253633, ENSG00000253639, ENSG00000253666, ENSG00000253669, ENSG00000253677, ENSG00000253688, ENSG00000253695, ENSG00000253698, ENSG00000253701, ENSG00000253720, ENSG00000253760, ENSG00000253785, ENSG00000253798, ENSG00000253799, ENSG00000253801, ENSG00000253810, ENSG00000253819, ENSG00000253823, ENSG00000253852, ENSG00000253879, ENSG00000253884, ENSG00000253887, ENSG00000253912, ENSG00000253917, ENSG00000253921,
ENSG00000253924, ENSG00000253954, ENSG00000253959, ENSG00000253971, ENSG00000253981, ENSG00000254010, ENSG00000254013, ENSG00000254027, ENSG00000254054, ENSG00000254099, ENSG00000254105, ENSG00000254114, ENSG00000254127, ENSG00000254140, ENSG00000254233, ENSG00000254240, ENSG00000254244, ENSG00000254265, ENSG00000254275, ENSG00000254286, ENSG00000254320, ENSG00000254333, ENSG00000254348, ENSG00000254363, ENSG00000254454,
ENSG00000254455, ENSG00000254456, ENSG00000254479, ENSG00000254481, ENSG00000254483, ENSG00000254518, ENSG00000254537, ENSG00000254547, ENSG00000254552, ENSG00000254554, ENSG00000254601, ENSG00000254610, ENSG00000254621, ENSG00000254635, ENSG00000254638, ENSG00000254670, ENSG00000254678, ENSG00000254687, ENSG00000254692, ENSG00000254699, ENSG00000254706, ENSG00000254727, ENSG00000254728, ENSG00000254732, ENSG00000254733,
ENSG00000254762, ENSG00000254765, ENSG00000254779, ENSG00000254780, ENSG00000254791, ENSG00000254842, ENSG00000254854, ENSG00000254860, ENSG00000254893, ENSG00000254929, ENSG00000254966, ENSG00000254973, ENSG00000254979, ENSG00000255040, ENSG00000255045, ENSG00000255054, ENSG00000255073, ENSG00000255085, ENSG00000255091, ENSG00000255093, ENSG00000255104, ENSG00000255105, ENSG00000255111, ENSG00000255121, ENSG00000255136,
ENSG00000255138, ENSG00000255139, ENSG00000255144, ENSG00000255145, ENSG00000255159, ENSG00000255166, ENSG00000255182, ENSG00000255193, ENSG00000255198, ENSG00000255234, ENSG00000255236, ENSG00000255254, ENSG00000255257, ENSG00000255267, ENSG00000255292, ENSG00000255308, ENSG00000255326, ENSG00000255330, ENSG00000255339, ENSG00000255358, ENSG00000255364, ENSG00000255397, ENSG00000255400, ENSG00000255401, ENSG00000255422,
ENSG00000255432, ENSG00000255439, ENSG00000255443, ENSG00000255463, ENSG00000255471, ENSG00000255507, ENSG00000255508, ENSG00000255513, ENSG00000255517, ENSG00000255518, ENSG00000255533, ENSG00000255551, ENSG00000255563, ENSG00000255568, ENSG00000255581, ENSG00000255585, ENSG00000255595, ENSG00000255606, ENSG00000255627, ENSG00000255642, ENSG00000255663, ENSG00000255669, ENSG00000255734, ENSG00000255790, ENSG00000255819,
ENSG00000255835, ENSG00000255838, ENSG00000255872, ENSG00000255883, ENSG00000255909, ENSG00000255916, ENSG00000255921, ENSG00000255949, ENSG00000255958, ENSG00000255966, ENSG00000255968, ENSG00000255992, ENSG00000256028, ENSG00000256030, ENSG00000256073, ENSG00000256083, ENSG00000256100, ENSG00000256108, ENSG00000256128, ENSG00000256159, ENSG00000256164, ENSG00000256167, ENSG00000256171, ENSG00000256206, ENSG00000256248,
ENSG00000256276, ENSG00000256280, ENSG00000256343, ENSG00000256350, ENSG00000256372, ENSG00000256377, ENSG00000256407, ENSG00000256450, ENSG00000256464, ENSG00000256500, ENSG00000256514, ENSG00000256540, ENSG00000256557, ENSG00000256566, ENSG00000256591, ENSG00000256594, ENSG00000256615, ENSG00000256632, ENSG00000256633, ENSG00000256646, ENSG00000256672, ENSG00000256704, ENSG00000256720, ENSG00000256721, ENSG00000256803,
ENSG00000256825, ENSG00000256826, ENSG00000256827, ENSG00000256861, ENSG00000256913, ENSG00000256917, ENSG00000256925, ENSG00000256937, ENSG00000256950, ENSG00000256963, ENSG00000256966, ENSG00000256968, ENSG00000256969, ENSG00000256982, ENSG00000257052, ENSG00000257065, ENSG00000257087, ENSG00000257119, ENSG00000257126, ENSG00000257129, ENSG00000257135, ENSG00000257137, ENSG00000257146, ENSG00000257155, ENSG00000257179,
ENSG00000257199, ENSG00000257221, ENSG00000257228, ENSG00000257252, ENSG00000257271, ENSG00000257275, ENSG00000257289, ENSG00000257296, ENSG00000257303, ENSG00000257327, ENSG00000257341, ENSG00000257355, ENSG00000257359, ENSG00000257360, ENSG00000257364, ENSG00000257379, ENSG00000257405, ENSG00000257433, ENSG00000257477, ENSG00000257488, ENSG00000257489, ENSG00000257497, ENSG00000257512, ENSG00000257531, ENSG00000257545,
ENSG00000257564, ENSG00000257582, ENSG00000257649, ENSG00000257657, ENSG00000257674, ENSG00000257681, ENSG00000257718, ENSG00000257720, ENSG00000257730, ENSG00000257763, ENSG00000257767, ENSG00000257800, ENSG00000257808, ENSG00000257818, ENSG00000257820, ENSG00000257830, ENSG00000257839, ENSG00000257878, ENSG00000257896, ENSG00000257921, ENSG00000257935, ENSG00000257953, ENSG00000258017, ENSG00000258048, ENSG00000258072,
ENSG00000258082, ENSG00000258086, ENSG00000258101, ENSG00000258128, ENSG00000258186, ENSG00000258224, ENSG00000258230, ENSG00000258251, ENSG00000258253, ENSG00000258256, ENSG00000258285, ENSG00000258290, ENSG00000258300, ENSG00000258311, ENSG00000258325, ENSG00000258332, ENSG00000258373, ENSG00000258376, ENSG00000258384, ENSG00000258402, ENSG00000258404, ENSG00000258411, ENSG00000258446, ENSG00000258457, ENSG00000258462,
ENSG00000258465, ENSG00000258466, ENSG00000258469, ENSG00000258476, ENSG00000258500, ENSG00000258503, ENSG00000258504, ENSG00000258529, ENSG00000258531, ENSG00000258539, ENSG00000258569, ENSG00000258595, ENSG00000258611, ENSG00000258620, ENSG00000258623, ENSG00000258633, ENSG00000258653, ENSG00000258655, ENSG00000258658, ENSG00000258665, ENSG00000258674, ENSG00000258677, ENSG00000258679, ENSG00000258689, ENSG00000258694,
ENSG00000258704, ENSG00000258711, ENSG00000258728, ENSG00000258754, ENSG00000258759, ENSG00000258774, ENSG00000258777, ENSG00000258785, ENSG00000258790, ENSG00000258793, ENSG00000258802, ENSG00000258826, ENSG00000258881, ENSG00000258887, ENSG00000258897, ENSG00000258924, ENSG00000258941, ENSG00000258957, ENSG00000258959, ENSG00000258967, ENSG00000258981, ENSG00000258982, ENSG00000258999, ENSG00000259003, ENSG00000259010,
ENSG00000259053, ENSG00000259054, ENSG00000259059, ENSG00000259060, ENSG00000259066, ENSG00000259080, ENSG00000259088, ENSG00000259098, ENSG00000259121, ENSG00000259130, ENSG00000259132, ENSG00000259161, ENSG00000259164, ENSG00000259171, ENSG00000259195, ENSG00000259205, ENSG00000259215, ENSG00000259228, ENSG00000259235, ENSG00000259242, ENSG00000259246, ENSG00000259251, ENSG00000259273, ENSG00000259280, ENSG00000259288,
ENSG00000259316, ENSG00000259319, ENSG00000259320, ENSG00000259334, ENSG00000259338, ENSG00000259341, ENSG00000259346, ENSG00000259347, ENSG00000259349, ENSG00000259353, ENSG00000259354, ENSG00000259370, ENSG00000259372, ENSG00000259375, ENSG00000259380, ENSG00000259404, ENSG00000259405, ENSG00000259409, ENSG00000259416, ENSG00000259424, ENSG00000259430, ENSG00000259433, ENSG00000259434, ENSG00000259441, ENSG00000259464,
ENSG00000259467, ENSG00000259474, ENSG00000259477, ENSG00000259493, ENSG00000259521, ENSG00000259522, ENSG00000259531, ENSG00000259557, ENSG00000259564, ENSG00000259569, ENSG00000259577, ENSG00000259579, ENSG00000259581, ENSG00000259585, ENSG00000259592, ENSG00000259595, ENSG00000259603, ENSG00000259609, ENSG00000259630, ENSG00000259641, ENSG00000259657, ENSG00000259675, ENSG00000259685, ENSG00000259687, ENSG00000259699,
ENSG00000259707, ENSG00000259709, ENSG00000259712, ENSG00000259722, ENSG00000259725, ENSG00000259738, ENSG00000259746, ENSG00000259753, ENSG00000259755, ENSG00000259763, ENSG00000259775, ENSG00000259784, ENSG00000259788, ENSG00000259815, ENSG00000259826, ENSG00000259827, ENSG00000259843, ENSG00000259863, ENSG00000259867, ENSG00000259900, ENSG00000259905, ENSG00000259910, ENSG00000259923, ENSG00000259929, ENSG00000259943,
ENSG00000259953, ENSG00000259996, ENSG00000260000, ENSG00000260007, ENSG00000260014, ENSG00000260018, ENSG00000260031, ENSG00000260036, ENSG00000260037, ENSG00000260057, ENSG00000260081, ENSG00000260082, ENSG00000260093, ENSG00000260101, ENSG00000260123, ENSG00000260131, ENSG00000260148, ENSG00000260156, ENSG00000260159, ENSG00000260170, ENSG00000260173, ENSG00000260184, ENSG00000260188, ENSG00000260209, ENSG00000260213,
ENSG00000260219, ENSG00000260233, ENSG00000260249, ENSG00000260274, ENSG00000260281, ENSG00000260282, ENSG00000260285, ENSG00000260340, ENSG00000260342, ENSG00000260347, ENSG00000260350, ENSG00000260352, ENSG00000260382, ENSG00000260404, ENSG00000260413, ENSG00000260420, ENSG00000260430, ENSG00000260443, ENSG00000260475, ENSG00000260479, ENSG00000260493, ENSG00000260498, ENSG00000260519, ENSG00000260526, ENSG00000260537,
ENSG00000260549, ENSG00000260565, ENSG00000260572, ENSG00000260576, ENSG00000260608, ENSG00000260622, ENSG00000260624, ENSG00000260641, ENSG00000260657, ENSG00000260668, ENSG00000260669, ENSG00000260678, ENSG00000260729, ENSG00000260735, ENSG00000260742, ENSG00000260774, ENSG00000260778, ENSG00000260797, ENSG00000260806, ENSG00000260812, ENSG00000260828, ENSG00000260846, ENSG00000260848, ENSG00000260851, ENSG00000260861,
ENSG00000260874, ENSG00000260882, ENSG00000260889, ENSG00000260892, ENSG00000260899, ENSG00000260908, ENSG00000260910, ENSG00000260914, ENSG00000260924, ENSG00000260927, ENSG00000260932, ENSG00000260992, ENSG00000261002, ENSG00000261029, ENSG00000261054, ENSG00000261067, ENSG00000261071, ENSG00000261072, ENSG00000261094, ENSG00000261130, ENSG00000261147, ENSG00000261197, ENSG00000261202, ENSG00000261215, ENSG00000261220,
ENSG00000261239, ENSG00000261242, ENSG00000261299, ENSG00000261333, ENSG00000261348, ENSG00000261353, ENSG00000261395, ENSG00000261416, ENSG00000261420, ENSG00000261423, ENSG00000261427, ENSG00000261431, ENSG00000261439, ENSG00000261458, ENSG00000261459, ENSG00000261471, ENSG00000261485, ENSG00000261487, ENSG00000261514, ENSG00000261553, ENSG00000261557, ENSG00000261559, ENSG00000261574, ENSG00000261575, ENSG00000261595,
ENSG00000261604, ENSG00000261606, ENSG00000261614, ENSG00000261647, ENSG00000261691, ENSG00000261717, ENSG00000261774, ENSG00000261779, ENSG00000261800, ENSG00000261832, ENSG00000261864, ENSG00000261884, ENSG00000261886, ENSG00000262001, ENSG00000262097, ENSG00000262099, ENSG00000262304, ENSG00000262352, ENSG00000262481, ENSG00000262583, ENSG00000262587, ENSG00000262623, ENSG00000262633, ENSG00000262660, ENSG00000262670,
ENSG00000262681, ENSG00000262691, ENSG00000262703, ENSG00000262728, ENSG00000262759, ENSG00000262772, ENSG00000262801, ENSG00000262810, ENSG00000262831, ENSG00000262870, ENSG00000262879, ENSG00000262903, ENSG00000262920, ENSG00000262962, ENSG00000263020, ENSG00000263050, ENSG00000263063, ENSG00000263082, ENSG00000263096, ENSG00000263125, ENSG00000263126, ENSG00000263146, ENSG00000263212, ENSG00000263219, ENSG00000263237,
ENSG00000263293, ENSG00000263300, ENSG00000263307, ENSG00000263312, ENSG00000263326, ENSG00000263345, ENSG00000263370, ENSG00000263620, ENSG00000263627, ENSG00000263682, ENSG00000263709, ENSG00000263809, ENSG00000263884, ENSG00000263917, ENSG00000263963, ENSG00000264031, ENSG00000264058, ENSG00000264070, ENSG00000264116, ENSG00000264148, ENSG00000264186, ENSG00000264187, ENSG00000264289, ENSG00000264300, ENSG00000264340,
ENSG00000264350, ENSG00000264404, ENSG00000264431, ENSG00000264443, ENSG00000264444, ENSG00000264488, ENSG00000264538, ENSG00000264545, ENSG00000264575, ENSG00000264589, ENSG00000264630, ENSG00000264644, ENSG00000264663, ENSG00000264668, ENSG00000264714, ENSG00000264772, ENSG00000264813, ENSG00000264834, ENSG00000264845, ENSG00000264860, ENSG00000264914, ENSG00000264920, ENSG00000264970, ENSG00000265008, ENSG00000265028,
ENSG00000265099, ENSG00000265136, ENSG00000265179, ENSG00000265257, ENSG00000265293, ENSG00000265316, ENSG00000265342, ENSG00000265401, ENSG00000265428, ENSG00000265451, ENSG00000265469, ENSG00000265574, ENSG00000265690, ENSG00000265743, ENSG00000265758, ENSG00000265798, ENSG00000265799, ENSG00000265815, ENSG00000265818, ENSG00000265853, ENSG00000265888, ENSG00000265907, ENSG00000265934, ENSG00000265946, ENSG00000266036,
ENSG00000266050, ENSG00000266120, ENSG00000266149, ENSG00000266202, ENSG00000266256, ENSG00000266288, ENSG00000266302, ENSG00000266304, ENSG00000266441, ENSG00000266448, ENSG00000266473, ENSG00000266501, ENSG00000266575, ENSG00000266718, ENSG00000266728, ENSG00000266794, ENSG00000266824, ENSG00000266858, ENSG00000266865, ENSG00000266885, ENSG00000266891, ENSG00000266904, ENSG00000266910, ENSG00000266913, ENSG00000266929,
ENSG00000266933, ENSG00000266950, ENSG00000266955, ENSG00000266969, ENSG00000266973, ENSG00000266994, ENSG00000266997, ENSG00000267001, ENSG00000267002, ENSG00000267022, ENSG00000267048, ENSG00000267059, ENSG00000267063, ENSG00000267084, ENSG00000267110, ENSG00000267120, ENSG00000267121, ENSG00000267129, ENSG00000267140, ENSG00000267142, ENSG00000267144, ENSG00000267146, ENSG00000267153, ENSG00000267157, ENSG00000267166,
ENSG00000267173, ENSG00000267174, ENSG00000267179, ENSG00000267180, ENSG00000267185, ENSG00000267188, ENSG00000267191, ENSG00000267220, ENSG00000267227, ENSG00000267228, ENSG00000267239, ENSG00000267245, ENSG00000267261, ENSG00000267265, ENSG00000267278, ENSG00000267280, ENSG00000267282, ENSG00000267287, ENSG00000267299, ENSG00000267312, ENSG00000267314, ENSG00000267321, ENSG00000267322, ENSG00000267334, ENSG00000267336,
ENSG00000267340, ENSG00000267352, ENSG00000267360, ENSG00000267375, ENSG00000267383, ENSG00000267385, ENSG00000267395, ENSG00000267396, ENSG00000267404, ENSG00000267416, ENSG00000267422, ENSG00000267426, ENSG00000267436, ENSG00000267446, ENSG00000267452, ENSG00000267463, ENSG00000267472, ENSG00000267475, ENSG00000267477, ENSG00000267512, ENSG00000267518, ENSG00000267519, ENSG00000267526, ENSG00000267530, ENSG00000267550,
ENSG00000267552, ENSG00000267570, ENSG00000267581, ENSG00000267582, ENSG00000267583, ENSG00000267592, ENSG00000267598, ENSG00000267629, ENSG00000267640, ENSG00000267642, ENSG00000267648, ENSG00000267653, ENSG00000267662, ENSG00000267676, ENSG00000267678, ENSG00000267681, ENSG00000267692, ENSG00000267699, ENSG00000267717, ENSG00000267725, ENSG00000267737, ENSG00000267740, ENSG00000267742, ENSG00000267750, ENSG00000267751,
ENSG00000267764, ENSG00000267797, ENSG00000267799, ENSG00000267827, ENSG00000267852, ENSG00000267858, ENSG00000267905, ENSG00000267952, ENSG00000267986, ENSG00000267990, ENSG00000268015, ENSG00000268049, ENSG00000268061, ENSG00000268080, ENSG00000268105, ENSG00000268107, ENSG00000268133, ENSG00000268163, ENSG00000268173, ENSG00000268186, ENSG00000268230, ENSG00000268266, ENSG00000268267, ENSG00000268279, ENSG00000268361,
ENSG00000268364, ENSG00000268400, ENSG00000268434, ENSG00000268564, ENSG00000268581, ENSG00000268595, ENSG00000268614, ENSG00000268620, ENSG00000268643, ENSG00000268711, ENSG00000268723, ENSG00000268744, ENSG00000268750, ENSG00000268751, ENSG00000268758, ENSG00000268790, ENSG00000268797, ENSG00000268804, ENSG00000268823, ENSG00000268858, ENSG00000268864, ENSG00000268870, ENSG00000268889, ENSG00000268957, ENSG00000268992,
ENSG00000269019, ENSG00000269026, ENSG00000269037, ENSG00000269038, ENSG00000269054, ENSG00000269095, ENSG00000269107, ENSG00000269118, ENSG00000269139, ENSG00000269145, ENSG00000269148, ENSG00000269151, ENSG00000269179, ENSG00000269181, ENSG00000269243, ENSG00000269303, ENSG00000269307, ENSG00000269352, ENSG00000269388, ENSG00000269403, ENSG00000269469, ENSG00000269471, ENSG00000269473, ENSG00000269476, ENSG00000269514,
ENSG00000269516, ENSG00000269533, ENSG00000269547, ENSG00000269565, ENSG00000269580, ENSG00000269590, ENSG00000269622, ENSG00000269646, ENSG00000269680, ENSG00000269749, ENSG00000269755, ENSG00000269811, ENSG00000269837, ENSG00000269859, ENSG00000269921, ENSG00000269954, ENSG00000269961, ENSG00000269968, ENSG00000270024, ENSG00000270069, ENSG00000270084, ENSG00000270136, ENSG00000270149, ENSG00000270160, ENSG00000270177,
ENSG00000270202, ENSG00000270228, ENSG00000270243, ENSG00000270244, ENSG00000270269, ENSG00000270299, ENSG00000270301, ENSG00000270313, ENSG00000270316, ENSG00000270321, ENSG00000270322, ENSG00000270324, ENSG00000270330, ENSG00000270332, ENSG00000270344, ENSG00000270402, ENSG00000270412, ENSG00000270419, ENSG00000270421, ENSG00000270427, ENSG00000270433, ENSG00000270469, ENSG00000270494, ENSG00000270504, ENSG00000270532,
ENSG00000270562, ENSG00000270591, ENSG00000270593, ENSG00000270598, ENSG00000270604, ENSG00000270610, ENSG00000270614, ENSG00000270618, ENSG00000270623, ENSG00000270632, ENSG00000270654, ENSG00000270666, ENSG00000270673, ENSG00000270680, ENSG00000270705, ENSG00000270706, ENSG00000270711, ENSG00000270745, ENSG00000270754, ENSG00000270761, ENSG00000270775, ENSG00000270788, ENSG00000270799, ENSG00000270814, ENSG00000270839,
ENSG00000270858, ENSG00000270876, ENSG00000270889, ENSG00000270890, ENSG00000270891, ENSG00000270929, ENSG00000270982, ENSG00000270987, ENSG00000271025, ENSG00000271029, ENSG00000271040, ENSG00000271049, ENSG00000271064, ENSG00000271086, ENSG00000271088, ENSG00000271099, ENSG00000271119, ENSG00000271138, ENSG00000271149, ENSG00000271163, ENSG00000271173, ENSG00000271177, ENSG00000271180, ENSG00000271181, ENSG00000271190,
ENSG00000271192, ENSG00000271200, ENSG00000271250, ENSG00000271284, ENSG00000271309, ENSG00000271335, ENSG00000271340, ENSG00000271361, ENSG00000271365, ENSG00000271370, ENSG00000271380, ENSG00000271397, ENSG00000271399, ENSG00000271430, ENSG00000271443, ENSG00000271495, ENSG00000271526, ENSG00000271538, ENSG00000271547, ENSG00000271569, ENSG00000271573, ENSG00000271576, ENSG00000271631, ENSG00000271698, ENSG00000271711,
ENSG00000271714, ENSG00000271727, ENSG00000271741, ENSG00000271779, ENSG00000271784, ENSG00000271849, ENSG00000271853, ENSG00000271855, ENSG00000271857, ENSG00000271874, ENSG00000271888, ENSG00000271890, ENSG00000271918, ENSG00000271938, ENSG00000271949, ENSG00000271980, ENSG00000271991, ENSG00000272057, ENSG00000272078, ENSG00000272081, ENSG00000272086, ENSG00000272104, ENSG00000272135, ENSG00000272139, ENSG00000272145,
ENSG00000272146, ENSG00000272154, ENSG00000272162, ENSG00000272172, ENSG00000272192, ENSG00000272195, ENSG00000272205, ENSG00000272259, ENSG00000272269, ENSG00000272273, ENSG00000272277, ENSG00000272282, ENSG00000272297, ENSG00000272298, ENSG00000272384, ENSG00000272410, ENSG00000272438, ENSG00000272446, ENSG00000272459, ENSG00000272476, ENSG00000272502, ENSG00000272523, ENSG00000272524, ENSG00000272525, ENSG00000272556

Factor: RXRA (retinoid X receptor alpha)
